ATP synthesis coupled proton transport
Homo sapiens, miEAA, miRPathDB GO Biological process mature

microRNAs (2):
hsa-miR-3146, hsa-miR-744-5p
